Organism: Homo sapiens
Source: Gene Ontology annotations
Aspect: molecular function
Evidence codes: IBA biological aspect of ancestor; IDA direct assay; IEA electronic annotation; IMP mutant phenotype

Genes annotated directly (9):
- MUC2 (mucin 2, oligomeric mucus/gel-forming): enables, IDA PMID:36206754
- PARK7 (Parkinsonism associated deglycase): enables, IDA PMID:24144264; IDA PMID:24567322
- COX17 (cytochrome c oxidase copper chaperone COX17): enables, IDA PMID:18093982
- SNCB (synuclein beta): enables, IMP PMID:25495902; IBA; IEA
- PRNP (prion protein (Kanno blood group)): enables, IMP PMID:20564047
- SNCA (synuclein alpha): enables, IMP PMID:25495902; IBA; IEA
- ATP7A (ATPase copper transporting alpha): enables, IMP PMID:14572476; IMP PMID:15035611; IDA PMID:31283225
- SNCG (synuclein gamma): enables, IBA
- ATOX1 (antioxidant 1 copper chaperone): enables, IDA PMID:31283225

GO term: cuprous ion binding
Binding to a cuprous ion, copper(1+).
Identifier: GO:1903136
Synonyms: copper(1+) binding; Cu(+) binding; Cu(I) binding
Parent terms: is a copper ion binding
